Phenotype: Elevated brain glycine level by MRS
Species: Homo sapiens
Database: Human Phenotype Ontology gene annotations
Description: An increase in the level of glycine in the brain identified by magnetic resonance spectroscopy (MRS).
Identifier: HP:0034893
Parent terms: is a Abnormal metabolic brain imaging by MRS

Genes with this phenotype in their diseases (2):
- GCSH (glycine cleavage system protein H): multiple mitochondrial dysfunctions syndrome 7 (OMIM:620423, 2/2)
- ISCA2 (iron-sulfur cluster assembly 2): Multiple mitochondrial dysfunctions syndrome type 4 (ORPHA:457406, occasional)
